cysteine synthase activity, acting on O-succinyl-L-serine
Schizosaccharomyces pombe, Gene Ontology annotations

Catalysis of the reaction: hydrogen sulfide + O-succinyl-L-serine = L-cysteine + succinate.

Identifier: GO:0141223
Parent terms: is a transferase activity, transferring alkyl or aryl (other than methyl) groups
Aspect: molecular function
Evidence codes: IDA direct assay; IEA electronic annotation

Genes annotated directly (1):
- cys11 (cysteine synthase): enables, IDA PMID:28581482; IEA
